Organism: Mus musculus
Source: Enrichr library CellMarker 2024
Set type: marker genes of a cell type
Resource: http://bio-bigdata.hrbmu.edu.cn/CellMarker/

Genes (11):
Klf5, Gmip, Clec10a, Gpsm2, Angpt1, Heatr1, Cenpv, Pm20d2, Fancg, Slitrk1, Dennd2a

Gene list: Rheaume Et al.Nat Commun.40 Retina Mouse
